Organism: Sus scrofa
Source: Gene Ontology annotations
Aspect: biological process
Evidence codes: IBA biological aspect of ancestor; IEA electronic annotation

Genes annotated directly (1):
- NME6 (NME/NM23 nucleoside diphosphate kinase 6): involved in, IBA; IEA

Genes annotated directly: involved in, IEA (4):
BMP7, CHEK1, TOM1L1, TOM1L2

Further genes annotated to more specific terms (22):
- TRIP13 (thyroid hormone receptor interactor 13)
- RAD21 (RAD21 cohesin complex component)
- BUB1B (BUB1 mitotic checkpoint serine/threonine kinase B)
- SPDL1 (spindle apparatus coiled-coil protein 1)
- PLK1 (polo like kinase 1)
- MAD1L1 (mitotic arrest deficient 1 like 1)
- IK (IK cytokine)
- FBXO5 (F-box protein 5)
- HASPIN (histone H3 associated protein kinase)
- ZWINT (ZW10 interacting kinetochore protein)
- USP44 (ubiquitin specific peptidase 44)
- ZNF207 (zinc finger protein 207)
- ATM (ATM serine/threonine kinase)
- TEX14 (testis expressed 14, intercellular bridge forming factor)
- MAD2L1 (mitotic arrest deficient 2 like 1)
- PRODH2 (proline dehydrogenase 2)
- BUB1 (BUB1 mitotic checkpoint serine/threonine kinase)
- ZW10 (zw10 kinetochore protein)
- ZWILCH (zwilch kinetochore protein)
- KLHL22 (kelch like family member 22)
- BUB3 (BUB3 mitotic checkpoint protein)
- BIRC5 (baculoviral IAP repeat containing 5)

GO term: negative regulation of mitotic nuclear division
Any process that stops, prevents or reduces the rate or extent of mitosis. Mitosis is the division of the eukaryotic cell nucleus to produce two daughter nuclei that, usually, contain the identical chromosome complement to their mother.
Identifier: GO:0045839
Synonyms: down regulation of mitosis; down-regulation of mitosis; downregulation of mitosis; negative regulation of mitosis
Parent terms: is a regulation of mitotic nuclear division; is a negative regulation of cell cycle process; is a negative regulation of mitotic cell cycle; is a negative regulation of nuclear division
Regulates: negatively regulates mitotic nuclear division
Child terms with annotated genes: negative regulation of mitotic metaphase/anaphase transition (22)
